Factor: ZBED2 (zinc finger BED-type containing 2)
Species: Homo sapiens
Database: ChIP-Atlas target genes
Method: ChIP-seq peaks within 1 kb of the transcription start site, averaged over public experiments; at most 1,000 genes are listed

Genes ranked by mean peak score (1000):
TPD52L2, STAT2, RBSN, ASF1B, ZNHIT2, TOMM40, ABHD16A, RAB5A, EFHB, SUPT6H, SDF2, RIGI, APPBP2, RGPD2, RGPD1, CCDC86, FANCC, RRP12, UBL5, TSEN34, MBOAT7, MTRNR2L2, GNAI3, MTRNR2L8, FAM151B,
SETD3, CCNK, BMF, NRDC, TBCE, KMT5C, LONP1, CATSPERD, TMEM41A, ZNF433, SMARCD2, EDEM2, TMEM186, PMM2, PPIH, TMEM60, PHTF2, RPL28, TRAPPC12, SMARCC2, GTPBP3, ANO8, SELENOM, QTRT2, CCDC191,
SLC41A2, UCHL5, RO60, NSUN3, DHFR2, SIRT4, LUC7L2, FMC1-LUC7L2, FMC1, TRAPPC14, RAB3IP, DMAC2, CFAP20, NABP1, CYB5R4, NR2C2AP, EED, DYNLRB2, EIF4A3, CXorf58, FAM76B, CEP57, MANBAL, NUBP1, MRE11,
ANKRD49, CCAR1, RTCA, PMEPA1, KIF15, KIAA1143, WDR5B, ADAR, ZNF45, PGLS, EIF4B, CHD8, IFT81, DYNC2I2, OAS3, IPPK, CITED4, TJP1, PIF1, PRPF40A, ARL6IP6, UBALD2, EHD1, PAAF1, GNAI2,
COA4, ZNF774, FER, ZNF74, LAMC1, KLHDC4, ZC3H18, TMEM33, MORF4L2, PDXK, MRM1, FAF2, HYKK, OCLN, CDKN1B, ANKLE2, MRPL42, NEK7, CMTM7, RPS27, LYPLA2, FAM227B, DTWD1, SMC1A, RIBC1,
PIH1D1, SERP1, EIF2A, NUF2, SMAGP, RBM25, DEDD, EPB41L5, MYNN, ZNF180, KIF20A, BRD8, ZCCHC4, PAFAH2, HSP90AA1, NID1, TMF1, CENPW, MRPL24, PEX2, TOR1AIP1, TIA1, CHURC1-FNTB, CHURC1, TNKS2,
MEIS1, RPSA, LNPEP, CFLAR, CYP20A1, SPTLC2, PSMD3, PRPF18, HSPA6, PHB2, POLDIP3, IKBKG, G6PD, ECI1, EEF1AKMT4-ECE2, EEF1AKMT4, ALG3, THOC6, HCFC1R1, LARS1, SCNM1, MCRS1, LYSMD1, GRWD1, METTL26,
SYCE2, HMGN4, TSLIG3B, CYB5B, PLSCR1, DAZAP2, ANP32E, HNRNPU, XPO5, POLH, MACC1, C19orf25, PTGES3, C14orf119, ACIN1, ATOX1, SH3BP4, CCDC85B, XPO1, CHCHD1, COPS8, SLC35F5, IDH3A, SYNJ2BP-COX16, SYNJ2BP,
TMEM80, DEAF1, RBBP5, RRS1, UBE2S, RSU1, RAB10, ENTPD7, CYTH1, AKAP11, SIAH1, PIK3C2A, FRMD6, POFUT3, S100A13, CHTOP, ARHGAP5, MTRNR2L9, PPL, TOR3A, IL6ST, RPS15A, TSEN15, CCDC90B, SLC25A23,
RPL3, SRRM2, DDX41, CCNL1, SRGAP2C, RUMY2, SLBP, RNF34, RBM7, C11orf71, FKBP11, TSC22D2, MIA2, NDUFAB1, ANKHD1-EIF4EBP3, ANKHD1, WDR1, PLEKHN1, CELSR3, SLC50A1, MAP4K3, KPNB1, AP1AR, GRK6, FOXRED2,
BTG1, CMPK2, TEX10, BCL6, ZSCAN2, PPAT, PAICS, VPS33A, ZNF394, EXO5, ABCC4, BPHL, ZNF518A, PA2G4, IER5, FN3K, IER5L, HDAC6, PPP6C, MNT, APH1A, TMEM101, PPM1E, HSPA8, GPSM3,
SLC25A29, IFT140, CRAMP1, SRRM1, ZNF670, ZBTB43, CRNKL1, CFAP61, BUB1, UTP6, DCT, LAP3, GGPS1, ARID4B, CRB1, COMMD1, CCT4, CAPN5, TNPO3, KIFC1, WWOX, LRIF1, SNAPIN, RIC8A, BET1L,
ZMYM1, SF3B1, ITGB3BP, EIF1, EFCAB7, TPP2, CUTA, BOD1L1, LCMT1, HINT2, CHEK1, ZFP69, ISY1-RAB43, ISY1, CDCP1, ZCWPW2, FAM91A1, AZI2, MOSPD3, INO80, ARRDC3, DAXX, AP1G1, CAPRIN2, ZCWPW1,
MEPCE, DERA, TBP, PSMB1, ZNF384, PAGR1, MOB1A, NUP42, POLR3B, CXCL2, ZNF425, ZNF398, PDIK1L, RPS20, AP5Z1, GDA, TRAPPC6B, RBBP8, THRAP3, CCNC, CPD, CCDC39, TOP6BL, ZNF426, ARL15,
HNRNPH1, SENP1, PFKM, TSLIG1, RBBP4, PRKCSH, ODAD3, TBL2, SLC30A7, EXTL2, UGGT1, USP18, TENT5A, ZRANB3, R3HDM1, NFIB, PCBP1, ARB2A, ZBED4, SRGAP2, MTHFD1, L3MBTL2, RUMY1, SP1, IRF7,
KIF11, HEY1, STX10, PRKAG1, IER2, EBF2, BAG6, GPATCH4, GZF1, SGO1, SPRTN, FAM149B1, EXOC8, ECD, ACBD3, SBNO2, ZNF687, DNAJC3, STIL, SPAG7, SOX9, RUFY2, CTTN, RABIF, EIF2AK4,
UST, RPL34, NT5E, APOOL, ZNF575, PYROXD1, COQ10B, ZGRF1, PLD1, PIGBOS1, PIGB, NCOA7, LARP7, PTPN3, STK40, PDE7A, ZNF260, NOP16, HIGD2A, LTA4H, UBA52, TLCD1, NEK8, C15orf62, MARS1,
ARHGAP9, TGIF1, SRGAP2B, RUMY4, RUMY3, APOLD1, MTHFSD, WDR87, SIPA1L3, GNB1, NMNAT1, LZIC, DCLRE1C, SAP30, RTN4RL1, PDE4C, CLCC1, PCNA, IFIT5, LRRC58, MPHOSPH10, MCEE, TAP2, BCAS3, MKRN1,
TIGD4, HSD17B11, CPNE2, ARFIP1, RNF32, VAMP7, GTF3C4, DDX31, TMEM184B, DARS1, SMYD2, NME7, NDUFC1, NAA15, HERC6, BLZF1, ZNF81, SMC5, TUFT1, EXD2, DNAJC27, RHOF, EXOG, C12orf57, WEE1,
ERBIN, TMEM43, CHCHD4, BCAR3, NUDT9, DENND4A, ZNF554, ZNF461, TPRA1, MCM2, PKN2, RGL2, PRR15, NFX1, DSTYK, PUS7L, PPEF1, IRAK4, GET4, CRLF3, STYK1, TRMO, VIPAS39, LRP12, AHSA1,
PLLP, PSMA2, MRPL32, SLC18B1, KLHL18, KIF9, ZNF155, SPG11, ARLN, USP40, RPGR, NEMF, HBP1, COX7A2, WIZ, TTLL12, SSU72, ESRP1, EIF4G1, RPL12, LRSAM1, ADAMTS17, SMIM26, BBS2, USP19,
TTC23L, FBXO31, ARID5A, VMA21, DYNLT4, POP5, MRPS22, BTBD19, TCAF1, C1orf53, AASS, WDR26, SSBP2, FCHSD2, TEP1, CDCA7, DAG1, NDRG1, DDHD2, MX1, H2BC11, H2AC11, TMEM37, ARHGAP12, RBPJ,
KDM4A, STX5, PRPF4, MTRF1L, H4C16, CDC26, UFD1, CDC45, NELFCD, ANXA2R, WDR24, PLPBP, MFAP1, FDXACB1, CFAP68, PNRC1, FOSL2, ANAPC10, ABCE1, PSMA1, PRELID3B, MYOF, DKK1, EIF4G2, SHC1,
CKS1B, BAZ1A, ZSCAN22, RBM23, NR1H2, TOPBP1, TF, HNRNPDL, ENOPH1, AQP11, FAM120B, CNIH3, ZNF620, RNF220, C4orf36, C3orf52, TMTC2, CDK13, TIPRL, RPL10A, ERGIC2, CBLL1, ADIPOR2, TSEN54, FADD,
CASKIN2, SMIM19, SLC20A2, SLC30A9, FCHO2, PPIL2, NUDT5, CDC123, DDX60, GOLGA4, SFI1, SCAND1, NR6A1, TRIM27, PLAUR, KDM5B, DLG1, POLA2, XXYLT1, INTS13, FGFR1OP2, TRMT11, DNAJB5, CLIP1, CLCF1,
AHCYL2, TSPO, DARS2, CENPL, CAV1, ZNF41, PDE8A, ZNF688, CXXC1, SNRPB2, MTCL1, VPS26A, TMOD3, SDE2, TMEM69, HSP90B1, GPBP1L1, PALS1, TAS1R1, RALGPS2, NOL9, LBR, ABLIM1, MRFAP1, MLF2,
IST1, RRM2B, HERPUD1, GPT2, COA6, H2BC15, H2AC15, SH3D19, NMI, SULF2, RABL3, NAGA, GTF2E1, DPP3, ECPAS, DUS2, DDX28, MAPRE2, HUS1, DSN1, ATP6V0E2, TMPO, REPS1, OARD1, NFYA,
SETD5, OIP5, NUSAP1, HSD17B12, NFXL1, RPUSD1, EIF2B3, CHTF18, MRPL27, MAP3K20, EME1, EEF2KMT, TLE4, PABPN1, COQ7, TTC6, MIA3, MED25, FOXA1, ZNF3, TMEM179B, TMEM175, GAK, JTB, PDF,
NUTF2, MXD1, DNM2, ATG9A, ANKZF1, ZNF280C, RBM15, DGCR8, OAZ1, ISL2, ZFP36L1, EFR3A, ARMC3, RPS8, NSMCE4A, YAP1, PTS, MRPS16, ENAH, SLC12A6, SF3B6, RAP2C, FAM228B, DDX60L, NAA38,
MMGT1, ISG20, CYB5D1, RABEPK, SYVN1, ZDHHC5, TMEM18, RCOR1, NGRN, C1QBP, SLFN5, PRPF3, NDUFS7, TRNT1, TRMT1L, SWT1, NLRC5, CNOT8, ATP5MG, NUMB, PRMT5, POLG, AVPI1, EID2, ARHGAP26,
RNMT, MIMS1, CCDC97, E2F6, PDZD2, ITGA3, GARS1, RNASEH1, RHNO1, PSMD7, FOXM1, TMBIM6, STAU1, DDX27, ZNF641, UTP4, TMEM234, SLC35A4, EIF3I, DERPC, CHTF8, APBB3, PRRG4, PHF13, EXOSC3,
ZNF609, TCP1, MRPL18, H4C1, H3C1, BET1, FUS, SMIM20, OSGEPL1, CTDSPL2, MED7, FAM219A, DNAI1, TSR1, SGSM2, CEP15, ZNF564, MRPL40, HIRA, BAIAP2, KCTD6, POLR1B, CTSL, SULT6B1, CEBPZOS,
WDR74, NPC1, IDI1, VAMP1, RPS19, GSE1, ATP2B4, ATAD5, CNP, CLOCK, PLEKHO2, PCDHGC3, DCUN1D4, SPART, PPP2R5E, KATNIP, GTF3C1, IFT56, DCTN2, ACADVL, SCARB2, RETREG2, FAM47E, CNPPD1, JUN,
USP33, EIF2AK2, BCL2L13, TSPAN9, TMEM62, MRPS28, ST3GAL5, NPAS4, VCF2, ZNF559-ZNF177, ZNF559, UACA, STT3B, H2BC26, H2AC25, CLPTM1, TRAPPC8, INTS5, ZNF630, PAN3, SLC33A1, NIFK, GTF3C2, SNX5, MGME1,
DAP, PPM1J, PIGO, DPP8, CFDP1, C18orf21, MCM5, LYPD5, SIRAL2, EZR, H3C6, WDFY1, GPBP1, TRAK2, STRADB, SEC24C, PNPT1, MAFG, SEPHS1, PRDX1, CCNH, TRNAU1AP, TMED5, CCDC18, XKR8,
MTRES1, PDAP1, MAX, FAM89A, BUD31, TM9SF1, RUFY1, PITPNB, CLCN3, UBE2K, MRPS18C, HELQ, XPOT, SRPK2, ESR2, ASH2L, AFG2B, NEK1, GATM, ST3GAL1, SRP19, MATCAP1, ARMC9, MDM2, IFI27L1,
DDX24, EFCAB14, NICN1, ZNF672, PLEKHA5, LRP10, PEDS1-UBE2V1, PEDS1, MTMR9, ING3, HIGD1A, DHX16, ANKRD13D, SLC49A4, HSPBAP1, CEP43, YWHAE, WTAP, SOD2, SLFN12L, PARP4, P4HA1, NOP2, NADSYN1, ZNF235,
TYMP, ABHD2, ASRGL1, ZNF619, FUCA2, C8orf76, SUPT7L, SLC4A1AP, NEDD8-MDP1, NEDD8, GMPR2, ZNF335, THADA, SLC9B2, MTOR, HMGN1, SAYSD1, RASEF, PARD6A, NAAA, MPC1, ACD, SSR4, MARK2, IDH3G,
EVA1C, ALDOA, P4HB, FIP1L1, TMEM208, MAST4, FBXL9P, TGIF2-RAB5IF, TGIF2, SMAD2, USP13, RBP1, IGF2BP3, COA3, CNTD1, CDS1, BAG2, ACOT2, ACADS, PIEZO1, MED18, FAR2, SF3A3, PGAP2, NCOA3,
NCKAP1, RPL35A, DRC9, KLHL27, SLC27A1, UPRT, MTR, DHCR24, ABCB7, TIMM44, SLC25A21, LSM4, C20orf96, TFEB, NDUFC2-KCTD14, NDUFC2, CLUH, SLC2A11, PXT1, KCTD20, GNPDA2, WRAP53, TP53, NIBAN2, MAPK7
